Organism: Mus musculus (genes given as human orthologs)
Source: Harmonizome dataset MPO Gene-Phenotype Associations
Set type: phenotype
Association: gene-phenotype associations from phenotyping studies of knockout mice
Measurement: association by various assays depending on phenotype

Genes (34):
- ADM (adrenomedullin)
- ANTXR1 (ANTXR cell adhesion molecule 1)
- CAV2 (caveolin 2)
- COL13A1 (collagen type XIII alpha 1 chain)
- COL18A1 (collagen type XVIII alpha 1 chain)
- COL4A1 (collagen type IV alpha 1 chain)
- COL4A3 (collagen type IV alpha 3 chain)
- CRIM1 (cysteine rich transmembrane BMP regulator 1)
- CRPPA (CDP-L-ribitol pyrophosphorylase A)
- FKTN (fukutin)
- FLRT3 (fibronectin leucine rich transmembrane protein 3)
- FN1 (fibronectin 1)
- FOXC1 (forkhead box C1)
- FRAS1 (Fraser extracellular matrix complex subunit 1)
- HSPG2 (heparan sulfate proteoglycan 2)
- ILK (integrin linked kinase)
- ITGA6 (integrin subunit alpha 6)
- ITGB8 (integrin subunit beta 8)
- LAMA2 (laminin subunit alpha 2)
- LAMA4 (laminin subunit alpha 4)
- LAMA5 (laminin subunit alpha 5)
- LAMC1 (laminin subunit gamma 1)
- LAMC2 (laminin subunit gamma 2)
- MMP14 (matrix metallopeptidase 14)
- MYO7A (myosin VIIA)
- NID1 (nidogen 1)
- P4HA1 (prolyl 4-hydroxylase subunit alpha 1)
- PLOD3 (procollagen-lysine,2-oxoglutarate 5-dioxygenase 3)
- POMGNT1 (protein O-linked mannose N-acetylglucosaminyltransferase 1 (beta 1,2-))
- PXDN (peroxidasin)
- RECK (reversion inducing cysteine rich protein with kazal motifs)
- RTL1 (retrotransposon Gag like 1)
- SLC31A1 (solute carrier family 31 member 1)
- SPINT1 (serine peptidase inhibitor, Kunitz type 1)

Gene set: abnormal extracellular matrix morphology
any structural anomaly of the structure lying external to one or more cells, which provides structural support for cells or tissues; in mammals, the extracellular matrix is completely external to the cell (Mammalian Phenotype Ontology, MP_0013258)
Link: http://www.informatics.jax.org/searches/Phat.cgi?id=MP:0013258
